GO term: chitin biosynthetic process
Species: Candida dubliniensis CD36
Database: Gene Ontology annotations
Description: The chemical reactions and pathways resulting in the formation of chitin, a linear polysaccharide consisting of beta-(1->4)-linked N-acetyl-D-glucosamine residues.
Identifier: GO:0006031
Synonyms: beta-1,4-linked N-acetylglucosamine biosynthesis; beta-1,4-linked N-acetylglucosamine biosynthetic process; chitin anabolism; chitin biosynthesis; chitin formation; chitin synthesis
Parent terms: is a aminoglycan biosynthetic process; is a chitin metabolic process; is a glucosamine-containing compound biosynthetic process
Aspect: biological process
Evidence codes: IEA electronic annotation

Genes annotated directly (3):
- CHS2 (chitin synthase I): acts upstream of or within, IEA
- TPK1 (cAMP-dependent protein kinase catalytic subunit TPK1): acts upstream of or within, IEA
- CHS8 (Chs8p): acts upstream of or within, IEA
